Organism: Mus musculus
Source: Gene Ontology annotations
Aspect: biological process
Evidence codes: IBA biological aspect of ancestor; IEA electronic annotation; IGI genetic interaction; IMP mutant phenotype; ISO sequence orthology

Genes annotated directly (11):
- Osr1 (odd-skipped related transcription factor 1): involved in, IGI with Osr2 PMID:21262216
- Nog (noggin): involved in, IEA; ISO
- Col2a1 (collagen, type II, alpha 1): involved in, IEA; ISO
- Hoxd11 (homeobox D11): acts upstream of or within, IGI with Hoxa11 PMID:20978074; IGI with Hoxc11 PMID:20978074 | involved in, IBA; IEA
- Bmp7 (bone morphogenetic protein 7): acts upstream of or within, IGI with Bmp4 PMID:9664686; IMP PMID:9664686
- Hyal1 (hyaluronoglucosaminidase 1): acts upstream of or within, IMP PMID:18772348
- Shox2 (SHOX homeobox 2): acts upstream of or within, IMP PMID:18514492
- Bmp4 (bone morphogenetic protein 4): acts upstream of or within, IGI with Bmp7 PMID:9664686; IMP PMID:9664686
- Osr2 (odd-skipped related 2): involved in, IMP PMID:21262216
- Hoxc11 (homeobox C11): acts upstream of or within, IGI with Hoxa11 PMID:20978074; IGI with Hoxd11 PMID:20978074 | involved in, IBA; IEA
- Hoxa11 (homeobox A11): acts upstream of or within, IGI with Hoxc11 PMID:20978074; IGI with Hoxd11 PMID:20978074 | involved in, IBA; IEA

Further genes annotated to more specific terms (1):
Ctnnb1

GO term: embryonic skeletal joint morphogenesis
The process in which the anatomical structures of skeletal joints are generated and organized during the embryonic phase. A skeletal joint is the connecting structure between the bones of the skeleton.
Identifier: GO:0060272
Parent terms: is a embryonic skeletal system morphogenesis; part of embryonic skeletal joint development
Child terms with annotated genes: embryonic skeletal limb joint morphogenesis (3)
